Kidney_CT1_Dendritic Cell
Homo sapiens, Harmonizome dataset HuBMAP ASCT+B Augmented with RNA-seq Coexpression

Set type: cell type
Association: gene-cell type associations from curated genetic association studies
Measurement: association by various assays and literature curation

Genes (10):
APOE, FLT3, CD1E, DCX, CD1C, ITGAX, HLA-DRA, FCER1A, CLEC9A, IL3RA
